Organism: Homo sapiens
Source: Probes & Drugs

Targets (4):
- CAVIN4 (caveolae associated protein 4): covalent
- MURB: covalent
- MURD: covalent
- MURE: covalent

Compound: PD139243
